SLC25A3 (Homo sapiens): relations recorded in MSigDB transcription factor motif sets

SLC25A3 has its expression controlled by CREB1; E2F1; E4F1; ESR1; ESRRA; HMX1; NKX2-1; NRF1; PAX3; POU3F1; SP1.